Organism: Homo sapiens
Source: Probes & Drugs

Targets (16):
- GABRA1 (gamma-aminobutyric acid type A receptor subunit alpha1): biochemical pActivity 6.92
- GABRA2 (gamma-aminobutyric acid type A receptor subunit alpha2): biochemical pActivity 6.92
- GABRA3 (gamma-aminobutyric acid type A receptor subunit alpha3): biochemical pActivity 6.92
- GABRA4 (gamma-aminobutyric acid type A receptor subunit alpha4): biochemical pActivity 6.92
- GABRA5 (gamma-aminobutyric acid type A receptor subunit alpha5): biochemical pActivity 6.92
- GABRA6 (gamma-aminobutyric acid type A receptor subunit alpha6): biochemical pActivity 6.92
- GABRB1 (gamma-aminobutyric acid type A receptor subunit beta1): biochemical pActivity 6.92
- GABRB2 (gamma-aminobutyric acid type A receptor subunit beta2): biochemical pActivity 6.92
- GABRB3 (gamma-aminobutyric acid type A receptor subunit beta3): biochemical pActivity 6.92
- GABRD (gamma-aminobutyric acid type A receptor subunit delta): biochemical pActivity 6.92
- GABRE (gamma-aminobutyric acid type A receptor subunit epsilon): biochemical pActivity 6.92
- GABRG1 (gamma-aminobutyric acid type A receptor subunit gamma1): biochemical pActivity 6.92
- GABRG2 (gamma-aminobutyric acid type A receptor subunit gamma2): biochemical pActivity 6.92
- GABRG3 (gamma-aminobutyric acid type A receptor subunit gamma3): biochemical pActivity 6.92
- GABRP (gamma-aminobutyric acid type A receptor subunit pi): biochemical pActivity 6.92
- GABRQ (gamma-aminobutyric acid type A receptor subunit theta): biochemical pActivity 6.92

Compound: PD187308
